Organism: Homo sapiens
Source: miEAA, miRTarBase mature

microRNAs (27):
- hsa-miR-1298-3p
- hsa-miR-6782-5p
- hsa-miR-612
- hsa-miR-4323
- hsa-miR-4644
- hsa-miR-4486
- hsa-miR-6856-5p
- hsa-miR-1914-3p
- hsa-miR-4784
- hsa-miR-6840-3p
- hsa-miR-378g
- hsa-miR-5189-5p
- hsa-miR-1285-3p
- hsa-miR-765
- hsa-miR-6860
- hsa-miR-6773-5p
- hsa-miR-296-5p
- hsa-miR-874-5p
- hsa-miR-4306
- hsa-miR-3187-5p
- hsa-miR-6738-5p
- hsa-miR-185-5p
- hsa-miR-3150b-3p
- hsa-miR-6724-5p
- hsa-miR-6758-5p
- hsa-miR-5194
- hsa-miR-665

microRNA set: TMEM86A
